primary spermatocyte in meiotic telophase I
Drosophila melanogaster, Alliance of Genome Resources curated wild-type expression

Primary spermatocyte during meiotic telophase 1 (GO:0007134). In early telophase the daughter nucleus forms within the karyoplasm and the remnants of karyoplasmic structures. At late telophase, two nuclear membranes have formed around the nucleus of the future secondary spermatocyte, the parafusorial or paranuclear membranes (three to five layers of double membranes) have dissolved and the cell wall has thickened at the site of maximal invagination.

Identifier: FBbt:00057148
Parent terms: is a meiotic primary spermatocyte

Genes expressed here (3):
- Rab11 (Rab11): (adult stage, in situ reporter) PMID:22946051; (spermatogenesis, in situ reporter) PMID:22946051
- sau (sauron): (spermatogenesis, immunohistochemistry) PMID:24786584; (adult stage, immunohistochemistry) PMID:24786584
- vib (vibrator): (adult stage, immunohistochemistry) PMID:22946051; (spermatogenesis, immunohistochemistry) PMID:22946051
